Gene set: BIOCARTA_CK1_PATHWAY
Species: Homo sapiens
Database: MSigDB 2026.2.Hs, BioCarta pathways
Description: Regulation of ck1/cdk5 by type 1 glutamate receptors. Cdk5 is a cyclin dependent protein kinase involved in dopaminergic signaling in the neostriatal region of the brain. The role of cdk5 in dopamine responses occurs through phosphorylation of DARPP-32. Caseine kinase 1 (CK1) also regulates DARPP-32 phosphorylation and dopamine signaling. The phosphorylation of DARPP-32 by cdk5 reduced dopamine signaling. Depending on its phosphorylation state, DARPP-32 inhibits either protein phosphatase 1 (PP1) or PKA. The role of mGLUR1 in this process is supported by the induction of cdk5 and CK1 activity by the mGLUR1 agonist DHPG and the subsequent phosphorylation of DARPP-32 associated with DHPG treatment of nigrostriatal neurons. CK-1 and Ckd5 inhibitors block the DHPG induced DARPP-32 phosphorylation. Dopamine exerts a positive signal that increases dopamine response by reversing phosphorylation of DARPP-32 at threonine-75. Dopamine initiates this pathway through activation of the D1 dopamine receptor, a Gs coupled GPCR, elevating cAMP and activating PKA. PKA activates protein phosphatase 2A (PP2A) which dephosphorylates DARPP-32 and increases dopamine responsiveness. This also removes the inhibition of PKA by DARPP-32, forming a positive feedback loop for further DARPP-32 inactivation by PKA. Activation of the D2 dopamine receptor has the opposite effect, shifting the DARPP-32 population toward the threonine-75 phosphorylated form.

Members (16):
PPP1R1B, PPP2CA, PRKAR1A, PRKAR1B, CDK5, DRD2, PLCB1, DRD1, PPP3CA, CSNK1D, PRKACG, PRKAR2A, PRKACB, CDK5R1, PRKAR2B, GRM1
